Gene set: regulation of neuron projection regeneration
Species: Homo sapiens
Database: Harmonizome dataset GO Biological Process Annotations
Description: Any process that modulates the rate, frequency or extent of neuron projection regeneration, the regrowth of neuronal processes such as axons or dendrites following their loss or damage. (Gene Ontology, GO_0070570)
Link: http://amigo.geneontology.org/amigo/term/GO:0070570
Set type: biological process
Association: gene-biological process associations from curated gene annotations
Measurement: association by literature curation

Genes (11):
- EPHA4 (EPH receptor A4)
- FKBP1B (FKBP prolyl isomerase 1B)
- HGF (hepatocyte growth factor)
- KLK8 (kallikrein related peptidase 8)
- NDEL1 (nudE neurodevelopment protein 1 like 1)
- NTRK3 (neurotrophic receptor tyrosine kinase 3)
- OMG (oligodendrocyte myelin glycoprotein)
- SCARF1 (scavenger receptor class F member 1)
- SPP1 (secreted phosphoprotein 1)
- STK24 (serine/threonine kinase 24)
- TNR (tenascin R)
